Pathway: Chylomicron assembly
Species: Rattus norvegicus
Database: Reactome, Enrichment Map gene sets
Identifier: 10184773
Note: members projected from human orthologs

Genes (10):
Apoa1, Apoa2, Apoa4, Apob, Apoc2, Apoc3, Apoe, Mttp, P4hb, Sar1b
